# ABC-type iron-sulfur cluster transporter activity

Organism: Danio rerio
Source: Gene Ontology annotations
Aspect: molecular function
Evidence codes: ISS sequence or structural similarity

Catalysis of the reaction: ATP + H2O + iron-sulfur cluster(in) = ADP + phosphate + iron-sulfur cluster(out).

Genes annotated directly (1):
- abcb7 (ATP binding cassette subfamily B member 7): enables, ISS

Identifier: GO:0140481
Synonyms: ATPase-coupled Fe-S cluster transmembrane transporter activity
Parent terms: is a ABC-type transporter activity
